# amino acid biosynthetic process

Organism: Bos taurus
Source: Gene Ontology annotations
Aspect: biological process
Evidence codes: IEA electronic annotation

The chemical reactions and pathways resulting in the formation of amino acids, organic acids containing one or more amino substituents.

Genes annotated directly (1):
- ALDH18A1 (aldehyde dehydrogenase 18 family member A1): involved in, IEA

Further genes annotated to more specific terms (42):
THA1, SHMT1, MTRR, NAGS, SEPHS1, DPYD, GAD1, ASS1, MTR, GLUL, PSPH, SRR, BHMT2, PCBD1, GCAT, OAT, CTH, UPB1, A0A3Q1M403, AGXT2, PYCR2, OTC, A0A3Q1M2L1, MTHFR, PAH,
ASL, CBS, PYCR3, BHMT, ASNS, LGSN, SHMT2, GOT1, CARNS1, GGT1, GOT1L1, ALDH2, PYCR1, ASPA, PSAT1, GAD2, PHGDH

Identifier: GO:0008652
Synonyms: amino acid anabolism; amino acid biosynthesis; amino acid formation; amino acid synthesis; cellular amino acid biosynthetic process
Parent terms: is a amino acid metabolic process; is a biosynthetic process
Child terms with annotated genes: aspartate family amino acid biosynthetic process (9); serine family amino acid biosynthetic process (12); glutamate family amino acid biosynthetic process (12); GABA biosynthetic process (3); L-selenocysteine biosynthetic process (1); L-citrulline biosynthetic process (1); beta-alanine biosynthetic process (2); carnosine biosynthetic process (1); amino acid salvage (3); D-serine biosynthetic process (1); erythrose 4-phosphate/phosphoenolpyruvate family amino acid biosynthetic process (2)
